Disease: long QT syndrome 14
Species: Homo sapiens
Database: Alliance of Genome Resources disease annotations
Description: A long QT syndrome that has material basis in dominant inheritance of mutation in the CALM1 gene on chromosome 14q32.11.
Identifier: DOID:0110655
Synonyms: LQT14
Parent terms: is a autosomal dominant disease; is a long QT syndrome
Evidence codes: IAGP association of genotype and phenotype

Associated genes (1):
- CALM1 (calmodulin 1): implicated, IAGP
